# regulation of interleukin-23 production

Organism: Rattus norvegicus
Source: Gene Ontology annotations
Aspect: biological process
Evidence codes: IEA electronic annotation; ISO sequence orthology

Any process that modulates the frequency, rate, or extent of interleukin-23 production.

Genes annotated directly (1):
- Tgfb1 (transforming growth factor, beta 1): involved in, IEA; ISO

Further genes annotated to more specific terms (9):
Rac1, Csf2, Ifng, Il17a, Plcg2, Il17ra, Tlr4, Clec7a, Myd88

Identifier: GO:0032667
Synonyms: regulation of IL-23 biosynthetic process; regulation of IL-23 production
Parent terms: is a regulation of cytokine production
Regulates: regulates interleukin-23 production
Child terms with annotated genes: negative regulation of interleukin-23 production (2); positive regulation of interleukin-23 production (7)
